Organism: Mus musculus
Source: Enrichr library MGI Mammalian Phenotype 2017
Set type: genes associated with a phenotype

Genes (117):
- Ceacam1 (CEA cell adhesion molecule 1)
- INS
- Clock (clock circadian regulator)
- Ctf1 (cardiotrophin 1)
- Lpin1 (lipin 1)
- Socs2 (suppressor of cytokine signaling 2)
- Atm (ataxia telangiectasia mutated)
- Sirt3 (sirtuin 3)
- Arfgef3 (ARFGEF family member 3)
- Sim1 (single-minded family bHLH transcription factor 1)
- Alx3 (aristaless-like homeobox 3)
- Hmga1 (high mobility group AT-hook 1)
- Pnlip (pancreatic lipase)
- Cav1 (caveolin 1, caveolae protein)
- Pde3b (phosphodiesterase 3B, cGMP-inhibited)
- Zeb1 (zinc finger E-box binding homeobox 1)
- Gys2 (glycogen synthase 2)
- Mlxipl (MLX interacting protein-like)
- C1qtnf9 (C1q and tumor necrosis factor related protein 9)
- Nos1 (nitric oxide synthase 1, neuronal)
- Cort (cortistatin)
- Hadha (hydroxyacyl-CoA dehydrogenase trifunctional multienzyme complex subunit alpha)
- Pik3cb (phosphatidylinositol-4,5-bisphosphate 3-kinase catalytic subunit beta)
- Adipor1 (adiponectin receptor 1)
- Pik3ca (phosphatidylinositol-4,5-bisphosphate 3-kinase catalytic subunit alpha)
- Wrn (Werner syndrome RecQ like helicase)
- Irs2 (insulin receptor substrate 2)
- Stx4a (syntaxin 4A (placental))
- Gckr (glucokinase regulatory protein)
- Ank2 (ankyrin 2, brain)
- Irs1 (insulin receptor substrate 1)
- a (nonagouti)
- Serpina12 (serine (or cysteine) peptidase inhibitor, clade A (alpha-1 antiproteinase, antitrypsin), member 12)
- Cyp19a1 (cytochrome P450, family 19, subfamily a, polypeptide 1)
- Pparg (peroxisome proliferator activated receptor gamma)
- Stxbp3 (syntaxin binding protein 3)
- Bglap (bone gamma carboxyglutamate protein)
- Tbc1d4 (TBC1 domain family, member 4)
- Pomc (pro-opiomelanocortin-alpha)
- Akt2 (Akt serine/threonine kinase 2)
- Nos3 (nitric oxide synthase 3, endothelial cell)
- Ccar2 (cell cycle activator and apoptosis regulator 2)
- Nqo1 (NAD(P)H dehydrogenase, quinone 1)
- Lrp6 (low density lipoprotein receptor-related protein 6)
- Cep19 (centrosomal protein 19)
- Pcsk1 (proprotein convertase subtilisin/kexin type 1)
- Adipoq (adiponectin, C1Q and collagen domain containing)
- Gnas (GNAS complex locus)
- Ncor2 (nuclear receptor co-repressor 2)
- Ddit3 (DNA-damage inducible transcript 3)
- Tlr5 (toll-like receptor 5)
- Slc6a19 (solute carrier family 6 (neurotransmitter transporter), member 19)
- Gpam (glycerol-3-phosphate acyltransferase, mitochondrial)
- Insr (insulin receptor)
- Adipor2 (adiponectin receptor 2)
- Kdm3a (lysine (K)-specific demethylase 3A)
- Kmt2b (lysine (K)-specific methyltransferase 2B)
- Crebbp (CREB binding protein)
- Crh (corticotropin releasing hormone)
- Baiap2l1 (BAI1-associated protein 2-like 1)
- Lep (leptin)
- Cd38 (CD38 antigen)
- Lrp5 (low density lipoprotein receptor-related protein 5)
- Terf2ip (telomeric repeat binding factor 2, interacting protein)
- Adra1b (adrenergic receptor, alpha 1b)
- THUMPD3-AS1
- Agpat2 (1-acylglycerol-3-phosphate O-acyltransferase 2)
- Alms1 (ALMS1, centrosome and basal body associated)
- Ppara (peroxisome proliferator activated receptor alpha)
- Cpt1c (carnitine palmitoyltransferase 1c)
- Snap25 (synaptosomal-associated protein 25)
- Slc2a4 (solute carrier family 2 (facilitated glucose transporter), member 4)
- Mfap2 (microfibrillar-associated protein 2)
- Cthrc1 (collagen triple helix repeat containing 1)
- Il1r1 (interleukin 1 receptor, type I)
- Rapgef3 (Rap guanine nucleotide exchange factor (GEF) 3)
- Trarg1 (trafficking regulator of GLUT4 (SLC2A4) 1)
- Mgat4a (mannoside acetylglucosaminyltransferase 4, isoenzyme A)
- Pdpk1 (3-phosphoinositide dependent protein kinase 1)
- Cspg4 (chondroitin sulfate proteoglycan 4)
- Lmna (lamin A)
- Sesn2 (sestrin 2)
- Esr1 (estrogen receptor 1 (alpha))
- Col5a3 (collagen, type V, alpha 3)
- Osmr (oncostatin M receptor)
- Prdx3 (peroxiredoxin 3)
- Wdtc1 (WD and tetratricopeptide repeats 1)
- Foxo1 (forkhead box O1)
- Trp53inp1 (transformation related protein 53 inducible nuclear protein 1)
- Trib1 (tribbles pseudokinase 1)
- Grm8 (glutamate receptor, metabotropic 8)
- Ncoa3 (nuclear receptor coactivator 3)
- Mstn (myostatin)
- Prex2 (phosphatidylinositol-3,4,5-trisphosphate-dependent Rac exchange factor 2)
- Prkab2 (protein kinase, AMP-activated, beta 2 non-catalytic subunit)
- Dbh (dopamine beta hydroxylase)
- Ppargc1b (peroxisome proliferative activated receptor, gamma, coactivator 1 beta)
- Lipa (lipase A, lysosomal acid type)
- Slc6a6 (solute carrier family 6 (neurotransmitter transporter, taurine), member 6)
- Sh2b1 (SH2B adaptor protein 1)
- Ldlr (low density lipoprotein receptor)
- Ncoa5 (nuclear receptor coactivator 5)
- Becn2 (beclin 2)
- Rps6ka3 (ribosomal protein S6 kinase A3)
- Akr1b10 (aldo-keto reductase family 1, member B10)
- Bscl2 (BSCL2 lipid droplet biogenesis associated, seipin)
- Cpe (carboxypeptidase E)
- Cavin1 (caveolae associated 1)
- Ppp1r3c (protein phosphatase 1, regulatory subunit 3C)
- Lcmt1 (leucine carboxyl methyltransferase 1)
- Pik3c2g (phosphatidylinositol-4-phosphate 3-kinase catalytic subunit type 2 gamma)
- Lepr (leptin receptor)
- Htr2c (5-hydroxytryptamine (serotonin) receptor 2C)
- Aldh1b1 (aldehyde dehydrogenase 1 family, member B1)
- Thra (thyroid hormone receptor alpha)
- Prkaa2 (protein kinase, AMP-activated, alpha 2 catalytic subunit)
- Gck (glucokinase)

Set: MP:0005331 insulin resistance
